Organism: Homo sapiens
Source: miEAA, miRWalk GO mature

microRNAs (24):
- hsa-let-7a-5p
- hsa-let-7b-5p
- hsa-let-7c-5p
- hsa-let-7e-5p
- hsa-miR-1229-3p
- hsa-miR-124-3p
- hsa-miR-125a-5p
- hsa-miR-125b-5p
- hsa-miR-148b-3p
- hsa-miR-155-5p
- hsa-miR-193b-3p
- hsa-miR-197-3p
- hsa-miR-21-5p
- hsa-miR-221-3p
- hsa-miR-26b-5p
- hsa-miR-27a-3p
- hsa-miR-3176
- hsa-miR-324-5p
- hsa-miR-378a-3p
- hsa-miR-423-5p
- hsa-miR-450b-5p
- hsa-miR-484
- hsa-miR-769-3p
- hsa-miR-98-5p

microRNA set: GO0006228 utp biosynthetic process
